microRNA set: NF-kappaB binding (GO:0051059)
Species: Homo sapiens
Database: miEAA, GO Annotations indirect mature

microRNAs (452):
hsa-miR-513a-3p, hsa-miR-3173-3p, hsa-let-7f-2-3p, hsa-miR-599, hsa-miR-130b-5p, hsa-miR-195-5p, hsa-miR-4793-5p, hsa-miR-4790-3p, hsa-miR-3122, hsa-miR-6821-3p, hsa-miR-148b-3p, hsa-miR-6808-5p, hsa-miR-4676-3p, hsa-miR-4423-5p, hsa-miR-20a-5p, hsa-miR-6836-3p, hsa-miR-6823-3p, hsa-miR-15a-5p, hsa-miR-6512-3p, hsa-miR-130b-3p, hsa-miR-4799-3p, hsa-miR-607, hsa-miR-374a-5p, hsa-miR-5000-3p, hsa-miR-6726-5p,
hsa-miR-425-5p, hsa-miR-4696, hsa-miR-30b-5p, hsa-miR-34a-5p, hsa-miR-25-3p, hsa-miR-574-3p, hsa-miR-4768-3p, hsa-miR-3187-3p, hsa-miR-4432, hsa-miR-937-5p, hsa-miR-149-5p, hsa-miR-586, hsa-miR-451b, hsa-miR-21-5p, hsa-miR-766-3p, hsa-miR-200c-3p, hsa-miR-7703, hsa-miR-6891-5p, hsa-miR-3154, hsa-miR-519d-3p, hsa-miR-1305, hsa-miR-197-5p, hsa-miR-455-3p, hsa-miR-591, hsa-miR-6841-5p,
hsa-miR-6871-5p, hsa-miR-126-3p, hsa-let-7b-3p, hsa-miR-381-3p, hsa-miR-6780a-5p, hsa-miR-4668-5p, hsa-miR-877-5p, hsa-miR-1297, hsa-miR-892c-3p, hsa-miR-210-3p, hsa-miR-1296-3p, hsa-miR-3184-5p, hsa-miR-8064, hsa-miR-4526, hsa-miR-646, hsa-miR-1270, hsa-miR-140-5p, hsa-miR-4468, hsa-miR-4758-5p, hsa-miR-30a-5p, hsa-miR-549a-3p, hsa-miR-6816-3p, hsa-miR-501-5p, hsa-let-7d-5p, hsa-miR-671-5p,
hsa-miR-6795-5p, hsa-miR-5588-5p, hsa-miR-3133, hsa-let-7f-5p, hsa-miR-369-5p, hsa-miR-744-3p, hsa-miR-744-5p, hsa-miR-342-3p, hsa-miR-371a-5p, hsa-miR-4728-5p, hsa-miR-484, hsa-miR-221-5p, hsa-miR-19b-3p, hsa-miR-6888-5p, hsa-miR-374b-5p, hsa-miR-769-5p, hsa-miR-4678, hsa-miR-4428, hsa-miR-4720-5p, hsa-miR-3119, hsa-miR-500a-5p, hsa-miR-6501-5p, hsa-miR-619-5p, hsa-miR-1238-3p, hsa-miR-6811-3p,
hsa-miR-197-3p, hsa-miR-4643, hsa-miR-3671, hsa-miR-106a-5p, hsa-miR-4474-5p, hsa-miR-99b-3p, hsa-miR-6840-3p, hsa-miR-4793-3p, hsa-miR-362-3p, hsa-miR-4251, hsa-miR-27a-3p, hsa-miR-532-5p, hsa-miR-6866-5p, hsa-miR-144-3p, hsa-miR-4435, hsa-miR-4484, hsa-let-7f-1-3p, hsa-miR-383-3p, hsa-miR-1910-3p, hsa-miR-4447, hsa-miR-29b-3p, hsa-miR-8073, hsa-miR-6867-5p, hsa-miR-449c-5p, hsa-miR-429,
hsa-miR-369-3p, hsa-miR-200b-3p, hsa-miR-1301-3p, hsa-miR-124-3p, hsa-miR-93-5p, hsa-miR-30c-2-3p, hsa-miR-6885-5p, hsa-miR-4757-3p, hsa-miR-372-5p, hsa-miR-4302, hsa-miR-6893-5p, hsa-miR-4450, hsa-miR-8087, hsa-miR-6820-3p, hsa-miR-409-5p, hsa-miR-6894-5p, hsa-miR-129-5p, hsa-miR-588, hsa-miR-3689a-3p, hsa-miR-335-3p, hsa-miR-16-1-3p, hsa-miR-23b-3p, hsa-miR-378a-5p, hsa-miR-346, hsa-miR-329-3p,
hsa-miR-92a-3p, hsa-miR-193b-3p, hsa-miR-5702, hsa-miR-298, hsa-let-7g-5p, hsa-miR-93-3p, hsa-miR-6883-3p, hsa-miR-3689c, hsa-miR-1229-5p, hsa-miR-6883-5p, hsa-miR-3612, hsa-miR-145-5p, hsa-miR-6085, hsa-miR-4642, hsa-miR-17-5p, hsa-miR-3714, hsa-miR-6885-3p, hsa-miR-8053, hsa-miR-6785-5p, hsa-miR-5196-3p, hsa-miR-2115-3p, hsa-miR-1229-3p, hsa-miR-320a-3p, hsa-miR-181b-5p, hsa-miR-1252-3p,
hsa-miR-877-3p, hsa-miR-182-5p, hsa-miR-302c-3p, hsa-miR-1273c, hsa-miR-136-5p, hsa-miR-106b-5p, hsa-miR-548s, hsa-miR-4446-3p, hsa-miR-1303, hsa-miR-1185-1-3p, hsa-miR-5190, hsa-miR-92b-3p, hsa-miR-10b-5p, hsa-miR-6719-3p, hsa-miR-4534, hsa-miR-4455, hsa-miR-587, hsa-miR-129-1-3p, hsa-miR-3913-5p, hsa-miR-4701-5p, hsa-miR-4472, hsa-miR-3164, hsa-miR-340-5p, hsa-miR-6758-5p, hsa-miR-4695-3p,
hsa-miR-4760-5p, hsa-miR-520d-5p, hsa-miR-555, hsa-miR-6779-5p, hsa-miR-222-3p, hsa-miR-508-5p, hsa-miR-3689b-3p, hsa-miR-3065-3p, hsa-miR-16-5p, hsa-miR-615-3p, hsa-miR-1236-3p, hsa-miR-4276, hsa-miR-874-3p, hsa-miR-3686, hsa-miR-215-5p, hsa-miR-524-5p, hsa-miR-4286, hsa-miR-650, hsa-miR-653-5p, hsa-miR-625-5p, hsa-miR-4789-5p, hsa-miR-125a-5p, hsa-miR-6799-5p, hsa-miR-17-3p, hsa-miR-150-5p,
hsa-miR-26b-5p, hsa-miR-574-5p, hsa-miR-6778-3p, hsa-miR-29a-3p, hsa-miR-30e-5p, hsa-miR-642b-5p, hsa-miR-4465, hsa-miR-764, hsa-miR-6856-5p, hsa-miR-767-5p, hsa-miR-1298-5p, hsa-miR-24-3p, hsa-miR-145-3p, hsa-miR-1910-5p, hsa-miR-320b, hsa-miR-5692b, hsa-miR-4656, hsa-miR-5186, hsa-miR-30c-5p, hsa-miR-199a-5p, hsa-miR-377-3p, hsa-miR-1914-5p, hsa-miR-296-3p, hsa-miR-421, hsa-miR-6791-3p,
hsa-miR-6513-5p, hsa-miR-4531, hsa-miR-7-5p, hsa-miR-3911, hsa-miR-6849-3p, hsa-miR-3160-3p, hsa-miR-3188, hsa-miR-1277-5p, hsa-miR-6869-5p, hsa-miR-3916, hsa-miR-375-3p, hsa-miR-520h, hsa-miR-500a-3p, hsa-miR-506-5p, hsa-miR-6787-3p, hsa-miR-194-5p, hsa-miR-96-5p, hsa-miR-409-3p, hsa-let-7e-5p, hsa-miR-192-5p, hsa-miR-1200, hsa-miR-3529-3p, hsa-miR-940, hsa-miR-640, hsa-miR-885-3p,
hsa-miR-6813-5p, hsa-miR-3130-3p, hsa-miR-4738-3p, hsa-miR-6511a-5p, hsa-miR-4745-5p, hsa-miR-203a-3p, hsa-miR-324-5p, hsa-miR-6859-5p, hsa-miR-4436a, hsa-miR-6835-5p, hsa-miR-6890-3p, hsa-miR-452-5p, hsa-miR-9-5p, hsa-miR-20b-5p, hsa-miR-34b-5p, hsa-miR-6809-5p, hsa-miR-3121-3p, hsa-miR-542-3p, hsa-miR-33a-5p, hsa-miR-1238-5p, hsa-miR-4433a-3p, hsa-miR-5195-5p, hsa-miR-423-5p, hsa-miR-4797-5p, hsa-miR-580-3p,
hsa-miR-3660, hsa-miR-2682-5p, hsa-miR-1273h-5p, hsa-miR-410-3p, hsa-miR-495-5p, hsa-miR-887-5p, hsa-miR-6807-5p, hsa-miR-492, hsa-miR-3161, hsa-miR-371b-5p, hsa-miR-95-5p, hsa-let-7b-5p, hsa-miR-31-5p, hsa-miR-8082, hsa-miR-3118, hsa-miR-183-5p, hsa-miR-449a, hsa-let-7a-3p, hsa-miR-26a-1-3p, hsa-miR-3138, hsa-miR-15b-5p, hsa-miR-6806-5p, hsa-miR-6861-5p, hsa-miR-373-3p, hsa-miR-6858-3p,
hsa-miR-6873-5p, hsa-miR-7161-5p, hsa-miR-138-2-3p, hsa-miR-6770-5p, hsa-miR-100-5p, hsa-miR-196a-5p, hsa-miR-5683, hsa-miR-4433b-3p, hsa-miR-181d-5p, hsa-miR-1261, hsa-miR-548c-3p, hsa-miR-30d-5p, hsa-miR-4717-5p, hsa-miR-29a-5p, hsa-miR-3662, hsa-miR-920, hsa-miR-620, hsa-miR-6818-5p, hsa-miR-4521, hsa-miR-5591-5p, hsa-miR-5697, hsa-miR-4671-5p, hsa-miR-545-5p, hsa-miR-328-5p, hsa-miR-4709-5p,
hsa-miR-498-5p, hsa-miR-873-3p, hsa-miR-4743-5p, hsa-miR-7109-5p, hsa-miR-3606-3p, hsa-miR-149-3p, hsa-miR-630, hsa-miR-7106-5p, hsa-miR-3194-5p, hsa-miR-24-1-5p, hsa-miR-5586-5p, hsa-miR-552-3p, hsa-miR-6077, hsa-miR-548g-3p, hsa-miR-125b-5p, hsa-miR-3125, hsa-miR-137-3p, hsa-miR-6887-5p, hsa-miR-5197-3p, hsa-miR-1185-2-3p, hsa-miR-134-5p, hsa-miR-5094, hsa-miR-500b-3p, hsa-miR-5692c, hsa-miR-139-3p,
hsa-miR-499a-5p, hsa-miR-4320, hsa-miR-4327, hsa-miR-2681-5p, hsa-miR-3162-3p, hsa-miR-4800-5p, hsa-miR-224-5p, hsa-miR-6788-5p, hsa-miR-335-5p, hsa-miR-3132, hsa-miR-670-3p, hsa-miR-6083, hsa-miR-98-3p, hsa-miR-548d-3p, hsa-miR-4481, hsa-miR-6720-5p, hsa-miR-2114-3p, hsa-miR-3152-5p, hsa-miR-8485, hsa-miR-3140-3p, hsa-miR-22-3p, hsa-miR-1295b-5p, hsa-miR-4300, hsa-miR-6755-5p, hsa-miR-5011-5p,
hsa-miR-3910, hsa-miR-378a-3p, hsa-miR-7515, hsa-miR-3683, hsa-miR-449b-5p, hsa-miR-3934-5p, hsa-miR-595, hsa-miR-146a-5p, hsa-miR-380-3p, hsa-miR-3919, hsa-miR-891a-5p, hsa-miR-155-5p, hsa-miR-1912-3p, hsa-miR-30b-3p, hsa-miR-98-5p, hsa-miR-140-3p, hsa-miR-125a-3p, hsa-miR-6501-3p, hsa-miR-6829-3p, hsa-miR-3134, hsa-miR-30a-3p, hsa-miR-361-3p, hsa-miR-8080, hsa-miR-190a-3p, hsa-miR-488-5p,
hsa-miR-1246, hsa-miR-30e-3p, hsa-miR-6790-3p, hsa-miR-942-5p, hsa-miR-216a-5p, hsa-miR-373-5p, hsa-miR-153-3p, hsa-miR-616-5p, hsa-miR-1306-5p, hsa-miR-8061, hsa-miR-217-5p, hsa-miR-186-5p, hsa-miR-328-3p, hsa-miR-26a-5p, hsa-miR-648, hsa-miR-1827, hsa-miR-6516-5p, hsa-miR-548u, hsa-miR-506-3p, hsa-miR-598-3p, hsa-miR-450a-1-3p, hsa-miR-1224-3p, hsa-miR-6499-3p, hsa-miR-30c-1-3p, hsa-miR-513c-3p,
hsa-miR-33a-3p, hsa-miR-1-3p
